# KCNMB4 IDG ionchannel ARCHS4 coexpression

Organism: Homo sapiens
Source: Enrichr library ARCHS4 IDG Coexp
Set type: genes whose expression correlates most with the named gene across public RNA-seq samples
Resource: http://amp.pharm.mssm.edu/archs4

Genes (299):
AACS AC007389.1 AC016708.2 AC019109.1 ADCY9 ADGRB2 AGMAT AL135787.1 AMT ANK2 ANK3 ANKRD36BP1 ANKS1B AP3B2 APBB1 APLP1 ARGFX ARHGAP5 ARHGDIG ARNT2 ASIC2 ASPNAT ATP1A3 ATP1B2 ATP2B2
ATP5MC3 ATP9A B3GAT1 B4GAT1 BAGE2 BLCAP BLTP3A BMERB1 BRAT1 BRMS1 BRSK1 BSN CA11 CADM2 CADM4 CALY CAMK2B CAMK2N1 CASP10 CD6 CDC5L CDK19 CELF4 CEND1 CERS1
CHN1 CHST1 CLEC2L CLIP3 CLVS2 CNDP1 CNP CNTNAP4 COA5 CPLX1 CRELD2 CTC-360G5.8 CTC1 CTD-2369P2.10 CTNNA2 CTNND2 DACT3 DBNDD2 DCLK1 DDB1 DDX19A DDX25 DIRAS2 DISP2 DNAAF9
DNAJC22 DNAJC6 DNM1 DPP9 DPYSL2 DUSP9 EEF1A1P25 EEF1A1P29 EEF1A1P33 EEF1A1P4 EEF1A1P6 EEF1A1P9 EFCAB12 ELMOD1 ENC1 EPB41L1 ERMN FAIM2 FAM131B FAM219A FCGR2A FEZ1 FGF1 FKRP GABRA5
GABRB3 GALNT17 GEMIN6 GGA1 GNAO1 GPRC5B GRM7 GSR GTF2IRD2 H1-1 H2AC4 H2BC3 H3C1 H4C2 HAPLN2 HECW1 HES7 HMGB1P45 HPCAL4 HS3ST2 HSPB9 ID1 INMT ITPKA ITSN1
JPH4 KCNA1 KCNC1 KCNC2 KCNJ9 KCNQ2 KCTD16 KIAA0513 KIDINS220 KIF1A KIF1B KIF3C KIF5A KIF5C KIN KRT18P33 KRT8P9 LGI3 LONRF2 LRP3 MAG MAP1A MAP1B MAP2 MAPK8IP1
MAPK8IP2 MAPK9 MAPT MARK1 MATCAP2 MBP MITD1 MOBP MOG MTCO1P22 MTND5P1 MTRNR2L3 MTURN MYT1L NAPB NCAM1 NCDN NCS1 NDRG3 NDRG4 NDUFS7 NFASC NKAPD1 NKX6-2 NMNAT2
NR1H4 NRBF2P4 NRXN2 NTRK3 OLFM1 OPALIN OPCML OSBPL10 PACS2 PAFAH1B1 PAICSP3 PAK3 PALM PAQR6 PCDHGA1 PDZD4 PEX5L PGM2L1 PGPEP1 PHF24 PHYHIP PLCD4 PLEKHB1 PLEKHJ1 PLP1
PNMA8B POLR3A PPP2R2C PRMT7 PRR18 PSD3 PSPH RAB3A RAB6B RAP2A RAPGEF5 RBFOX1 RIMS3 RNF157 RP11-1021N1.1 RP11-11M20.2 RP11-140L24.4 RP11-169K16.8 RP11-302I18.1 RP11-329N22.2 RP11-331G2.6 RP11-566K19.8 RP11-570L14.1 RP11-722G7.1 RP11-849F2.10
RP5-1187M17.10 RPL7L1 RPSAP36 RTN4 RUNDC3A S1PR3 SAMD13 SCAMP5 SCAND3 SCD5 SCN2A SCN2B SEPTIN3 SEPTIN4 SGSM1 SHC3 SLC12A5 SLC17A7 SLC1A6 SLC22A17 SLC24A4 SLC4A8 SLC8A2 SLCO1A2 SMIM10L2A
SMLR1 SNAP25 SNAP91 SNCB SORCS3 SRCIN1 STX1B SULT4A1 SUMO2P6 SV2A SV2B SYN1 SYN2 SYNGR3 SYP SYT1 SYT11 TMEM130 TMEM151A TMEM235 TMEM278 TMEM59L TMOD2 TPPP TRIM2
TRIM6-TRIM34 TSPAN10 TSPYL4 TTLL7 TUBB4A TUBD1 TYRO3 UCHL1 UNC13C USP22 VSNL1 WDR31 WDR72 WDR74 XKR4 YWHAH ZNF277 ZNF546 ZNF587 ZNF638 ZNF75A ZNF774 ZNF90P3 ZSCAN5A
